regulation of myoblast differentiation
Macaca mulatta, Gene Ontology annotations

Any process that modulates the frequency, rate or extent of myoblast differentiation. A myoblast is a mononucleate cell type that, by fusion with other myoblasts, gives rise to the myotubes that eventually develop into skeletal muscle fibers.

Identifier: GO:0045661
Parent terms: is a regulation of cell differentiation
Regulates: regulates myoblast differentiation
Child terms with annotated genes: negative regulation of myoblast differentiation (15); positive regulation of myoblast differentiation (16); regulation of cardiac muscle cell myoblast differentiation (1)
Aspect: biological process
Evidence codes: IBA biological aspect of ancestor; IEA electronic annotation

Genes annotated directly (5):
- TRIP4 (thyroid hormone receptor interactor 4): involved in, IEA
- CAPN3 (calpain 3): involved in, IEA
- ZFP36L1 (ZFP36 ring finger protein like 1): involved in, IEA
- KLHL41 (kelch like family member 41): involved in, IBA; IEA
- LOC716527: involved in, IBA

Further genes annotated to more specific terms (30):
- RANBP3L (RAN binding protein 3 like)
- ANKRD2 (ankyrin repeat domain 2)
- PLCB1 (phospholipase C beta 1)
- SOSTDC1 (sclerostin domain containing 1)
- HIF1AN (hypoxia inducible factor 1 subunit alpha inhibitor)
- DDIT3 (DNA damage inducible transcript 3)
- MYF6 (myogenic factor 6)
- ID3 (inhibitor of DNA binding 3)
- MYOG (myogenin)
- MAP3K5 (mitogen-activated protein kinase kinase kinase 5)
- PPARD (peroxisome proliferator activated receptor delta)
- SOX4 (SRY-box transcription factor 4)
- AKIRIN1 (akirin 1)
- NOTCH1 (notch receptor 1)
- MYOD1 (myogenic differentiation 1)
- XKR8 (XK related 8)
- SOX9 (SRY-box transcription factor 9)
- MSTN (myostatin)
- MYF5 (myogenic factor 5)
- TBX3 (T-box transcription factor 3)
- IGFBP3 (insulin like growth factor binding protein 3)
- TGFB1 (transforming growth factor beta 1)
- DLL1 (delta like canonical Notch ligand 1)
- EID2B (EP300 interacting inhibitor of differentiation 2B)
- PRICKLE1 (prickle planar cell polarity protein 1)
- KAT5 (lysine acetyltransferase 5)
- SMYD1 (SET and MYND domain containing 1)
- TMEM182 (transmembrane protein 182)
- LRRC8A (leucine rich repeat containing 8 VRAC subunit A)
- MEF2C (myocyte enhancer factor 2C)
